Organism: Homo sapiens
Source: miEAA, GO Annotations indirect mature

microRNAs (28):
- hsa-miR-124-3p
- hsa-miR-16-5p
- hsa-miR-3614-5p
- hsa-miR-487a-5p
- hsa-miR-4802-3p
- hsa-miR-30a-5p
- hsa-miR-1185-1-3p
- hsa-let-7b-3p
- hsa-miR-591
- hsa-miR-942-3p
- hsa-miR-1185-2-3p
- hsa-miR-3616-5p
- hsa-let-7a-3p
- hsa-miR-582-5p
- hsa-miR-30e-5p
- hsa-miR-4795-5p
- hsa-miR-30c-5p
- hsa-miR-30b-5p
- hsa-miR-98-3p
- hsa-miR-4789-5p
- hsa-miR-573
- hsa-miR-487b-5p
- hsa-miR-1276
- hsa-miR-30d-5p
- hsa-let-7f-1-3p
- hsa-miR-582-3p
- hsa-miR-4282
- hsa-let-7f-2-3p

microRNA set: CAAX-protein geranylgeranyltransferase complex (GO:0005953)
